Organism: Canis lupus familiaris
Source: Gene Ontology annotations
Aspect: biological process
Evidence codes: IEA electronic annotation

Genes annotated directly (3):
- NPR2 (natriuretic peptide receptor 2): involved in, IEA
- SYK (spleen associated tyrosine kinase): involved in, IEA
- TMEM204 (transmembrane protein 204): involved in, IEA

Further genes annotated to more specific terms (10):
- FOXC2 (forkhead box C2)
- SOX18 (SRY-box transcription factor 18)
- PDPN (podoplanin)
- PROX1 (prospero homeobox 1)
- TIE1 (tyrosine kinase with immunoglobulin like and EGF like domains 1)
- BMPR2 (bone morphogenetic protein receptor type 2)
- LGALS8 (galectin 8)
- CCBE1 (collagen and calcium binding EGF domains 1)
- PTPN14 (protein tyrosine phosphatase non-receptor type 14)
- SVEP1 (sushi, von Willebrand factor type A, EGF and pentraxin domain containing 1)

GO term: lymph vessel development
The process whose specific outcome is the progression of a lymph vessel over time, from its formation to the mature structure.
Identifier: GO:0001945
Parent terms: is a animal gross anatomical part developmental process; part of vasculature development
Child terms with annotated genes: lymph vessel morphogenesis (10); lymphatic endothelial cell differentiation (3)
